Gene set: gpx1
Organism: Homo sapiens
Source: Harmonizome dataset GeneRIF Biological Term Annotations
Set type: biological term
Association: gene-biological term associations from literature-supported statements describing functions of genes
Measurement: association by literature curation
glutathione peroxidase 1. This gene encodes a member of the glutathione peroxidase family. Glutathione peroxidase functions in the detoxification of hydrogen peroxide, and is one of the most important antioxidant enzymes in humans. This protein is one of only a few proteins known in higher vertebrates to contain selenocysteine, which occurs at the active site of glutathione peroxidase and is coded by UGA, that normally functions as a translation termination codon. In addition, this protein is characterized in a polyalanine sequence polymorphism in the N-terminal region, which includes three alleles with five, six or seven alanine (ALA) repeats in this sequence. The allele with five ALA repeats is significantly associated with breast cancer risk. Two alternatively spliced transcript variants encoding distinct isoforms have been found for this gene. [provided by RefSeq, Jul 2008] (NCBI Entrez Gene Database, 2876)

Genes (37):
ACE AGT AKT1 BAX BCL2 CAT CD14 DIO2 GADD45A GPX1 GPX3 GPX4 GSR GSTM1 GSTT1 H2AX HP HSPA8 ICAM1 NME1 NOS3 NQO1 PON1 RPS6KB1 SELENBP1
SELENOP SOD1 SOD2 TFAP2A TFAP2C THBS2 TNF TP53 TXNRD1 TXNRD2 VCAM1 ZNF143
